# GO0043495 protein anchor

Organism: Homo sapiens
Source: miEAA, miRWalk GO mature

microRNAs (14):
hsa-miR-1-3p hsa-miR-103a-3p hsa-miR-124-3p hsa-miR-1296-5p hsa-miR-149-5p hsa-miR-16-5p hsa-miR-193b-3p hsa-miR-19b-3p hsa-miR-324-3p hsa-miR-331-3p hsa-miR-484 hsa-miR-877-3p hsa-miR-9-5p hsa-miR-92a-3p
